# PD182157

Organism: Homo sapiens
Source: Probes & Drugs

Targets (5):
- CA1 (carbonic anhydrase 1): biochemical pActivity 5.21
- CA12 (carbonic anhydrase 12): biochemical pActivity 8.23
- CA9 (carbonic anhydrase 9): biochemical pActivity 6.52
- CA2 (carbonic anhydrase 2): biochemical pActivity 7.12
- CA14 (carbonic anhydrase 14): biochemical pActivity 7.28
